Organism: Homo sapiens
Source: LncTarD

Positively regulated targets (1):
- CDH1 (cadherin 1): Laryngeal squamous cell carcinoma, cell metastasis(-); PMID 28534968

Regulator (lncRNA or gene): RP11-169D4.1
